Organism: Homo sapiens
Source: Enrichr library Rare Diseases GeneRIF ARCHS4 Predictions
Set type: genes associated with a disease
Resource: https://www.ncbi.nlm.nih.gov/gene/about-generif

Genes (200):
CD68 TBXAS1 TGFB1 SLC11A1 NFAM1 EFHD2 PSAP NCF1B PTAFR C1QC BCL3 SH3BP1 ADAM8 ARHGAP30 HLA-A SIRPA C3AR1 SLC7A7 LYN AMPD3 IRF1 PTPRE OSCAR PFKFB3 SIGLEC1
NLRC4 CYBA TRIM25 LITAF C5AR1 PLAUR TNFRSF14 NFKB1 TICAM1 IRAK2 TOM1 TRAF1 FGR DHX58 TYROBP GPSM3 TNFAIP2 ADGRE5 PLEKHO1 ARAP1 NCF2 LILRB1 GPR84 PPM1M THEMIS2
NCF4 TLR8 PILRA IFNGR2 PLEKHO2 PLCB2 MAP2K3 IER3 SQOR CFP SIGLEC5 PIM3 LILRA6 VAV1 TNIP1 CTSS SOD2 PIK3AP1 STK40 HLA-B NFKB2 GRN TEP1 IL1RN NPL
ADA2 SBNO2 METRNL NCF1 HCLS1 RNF149 RPS6KA1 LACTB SRC CCRL2 CEBPB LCP2 WAS CD14 TLR2 ZC3H12A RNF19B ADORA2A RASSF5 SOCS3 AOAH ARHGAP27 ICAM1 TCIRG1 NCF1C
LRRC25 OGFR SIGLEC9 CCR5 ACSL1 ITGAX TNFRSF1A SIGLEC14 APOBR ADGRE2 ITGAM CXCL16 IL13RA1 SMAP2 HELZ2 TYMP HK3 LRP10 STX11 TNFRSF1B TMEM127 FCGRT STAT6 GMIP PIK3R5
MGAT1 NADK CTSZ RIN3 MAPKAPK2 PPP1R18 LAPTM5 MPEG1 FMNL1 ANPEP FOSL2 SLC15A3 LILRB4 CSF2RB PRKCD EHD1 LAMP1 PARP10 CYTH4 UNC93B1 SECTM1 SUSD6 AP5B1 CTDSP1 NOD2
IFI30 TLR4 RHOG TREM1 CYTH1 LILRB3 GBP2 CSF1R AQP9 RELB HCK PARP12 CD300LB IL17RA MCL1 MAN2B1 CYBB LILRB2 GNAI2 ELF4 ELL MYO9B ARRB2 HLA-E MX2
EMILIN2 IL10RA SLC43A2 CCR1 LGALS9 STXBP2 EHBP1L1 IL6R MYO1F ALOX5 TAP1 CASP5 FCER1G PLBD1 CHST15 SPI1 MVP CD4 CD274 VSIR CLEC4E TMBIM1 VASP NINJ1 GK

Gene set: Necrotizing enterocolitis
